Organism: Homo sapiens
Source: ChEA3 tissue library, lung
Content: genes co-expressed with the factor in samples of this tissue

Co-expressed genes (300):
SLC25A48, EMX2, GCM1, CELF5, CDKL1, FAM76A, ALG14, RPS3AP46, SFI1, OPRK1, CTD-2062F14.2, SLC4A1, RPS2P45, GPLD1, GPR35, MTHFD2P1, RND2, ZNF284, DSTNP1, AC083899.1, CELF4, PPIL6, SLC26A4, CPEB1, DPP6,
FOXB1, HINT3, SCUBE1, SERAC1, BAG4, SYCP3, ABC7-42418200C9.1, LYPD4, CCNDBP1, BROX, RP11-350G24.2, BPNT1, MSX1, NIFKP4, AMER3, RP11-503N18.5, KLLN, NOVA1, IBA57, KB-1980E6.2, RP11-628J14.1, IL1RAPL1, ZNF578, USF1, DAW1,
SUZ12P1, AC091493.1, ZNF286B, CSF2RA, SLC30A7, FAM110D, PCDHGB6, LGI1, SIX3, SYT12, FKBP9P1, ICA1L, MDGA2, PPIAL4G, BCL10, ANKS4B, ZNF414, AC004386.4, CCNC, EFR3B, ZNF285, ZSWIM1, OR8B5P, TRIM72, MAPKBP1,
ZNF333, ZNF268, ADRB1, ADAMTS18, SULT1A1, AC002429.5, TCEANC, AC074141.3, AFMID, PCDHB1, CNR2, GPATCH2, AC008686.1, RPLP0P2, SRGAP2B, RIPPLY3, MYH7B, ADPRHL1, RHD, GRIA4, TBR1, HMGN1P14, USP27X, TTC39C, KXD1,
PGBD4, ARIH1, RP1-34L19.1, PPARA, POM121L9P, TMPRSS11B, SENP2, HS3ST3B1, RP1-296G17.3, ZNF688, SCLY, MICA, LRRC37A, RP5-928E24.4, RSRC1, MIR9-1HG, SPMIP5, ATP8A2, ANKRD13D, FGF18, ASGR1, CICP27, FMR1, ARK2C, LILRA5,
HTATSF1P1, SLITRK2, FANCD2, MOBP, DNAJB5P1, FBXO48, DPF3, CRB1, ZNF483, PEAK3, RP5-994D16.11, CCL16, FUT2, FBXL17, KCNMB4, PTGIR, RP11-123C21.2, SIAE, FOXP2, BLTP3A, ZNF492, TEDDM1, TMEM41A, IFNL3P1, STAR,
CFAP251, GAN, PAK5, NUGGC, TTI2, BCDIN3D, TCEANC2, ZNF652, ADNP, MON1B, MIGA1, PPM1N, ST8SIA1, LRRC4C, FIS1, ZNF320, RNF150, DR1, KIF3B, KCNJ3, RP11-451G4.2, TLCD2, UBTFL11, GRM3, RASA4B,
AICDA, DCUN1D3, KIN, CYCSP35, PCNX2, EBF1, TRMT9B, ZNF3, RAD52, ANKS1B, TSPAN10, CACNA1A, CNGB1, SCRG1, METTL16, MAS1, PCBD2, MS4A10, SLITRK1, FAM110B, NKX3-1, C5orf63, LLNLF-187D8.1, ENPP1, TIMM50,
FGF8, CTD-2369P2.10, CDH4, ELAVL3, MARVELD3, HAUS5, FAM234B, NPAS3, RP11-324H7.1, NKAP, SLC15A1, NPFFR1, GDPGP1, UBE3D, RP11-354K4.1, SDC3, EXOSC6, GPR85, SKIDA1, GTF2IRD2, DLX6, RP11-113I24.1, ZNF969P, PTCH2, TMEM107,
SEC63P2, CACNA1E, DCAKD, U2AF1L4, TOX4, MARCKSL1P2, GNPTAB, WDR31, PSD4, H2BC26, MEIOC, XYLT2, DCLRE1C, RP11-43P5.1, S1PR3, FEM1A, DACT3, CTC-479C5.12, PRKN, RP11-473P24.2, SLC25A45, MAPK9, GPR83, MEMO1, RP11-329N22.2,
SLC16A10, HNF1B, KLHL30, ACVR2A, AQR, ZFR2, LMO3, NEK8, AP1M1, ZNF280B, RP11-638L3.4, ARID3A, SLC2A4, CNKSR2, DNAL1, ARHGAP44, ACVR2B, RP11-93O17.2, ANKRD62, CTC1, DBP, RP11-334E6.2, NT5DC3, PDE11A, RP11-333E13.4,
H2AC7, AC098614.2, RP11-229P13.2, MS4A2, LASP1NB, FKRP, H4C11, AP3B2, MOGAT3, PRCP, ZNF638, SLC24A4, RREB1, CRIPT, MYOG, FGF12, H2AC12, RSKR, H3C12, ZNF546, ZNF70, DNASE1, FOXI2, ZSCAN5A, TRIM41

Transcription factor: ZNF66 (zinc finger protein 66)
